FBXL2 (Homo sapiens): relations recorded in MSigDB transcription factor motif sets

FBXL2 has its expression controlled by CREB1; E4F1; MYB; SP1.